Transcription factor: PRDM9 (PR/SET domain 9)
Species: Homo sapiens
Database: ChEA3 tissue library, fibroblast
Content: genes co-expressed with the factor in samples of this tissue

Co-expressed genes (300):
RBISP2, OSER1, YWHAQP7, RP11-715F3.1, RPL37P4, MTCO1P3, SEPTIN2P1, RP11-666A8.11, RP11-702C7.2, ZNF337, RP1-152L7.9, RP11-263C16.2, HIPK4, RPL35AP35, MTND2P8, RHOQP3, BYSL, RPS26P43, RPL32P9, CDK8, RP11-611O2.2, MTCO1P14, TATDN1, SNRPD2P1, CTC-498M16.3,
ITGAE, RP1-15D7.1, H3P36, RP5-1099C19.2, FIZ1, NDUFB9P2, RP13-279N23.2, RP1-305G21.1, PTMAP1, PSMC1P5, NUB1, RP11-4M23.4, RP11-490D19.8, HMGB1P41, DTD2, CTB-31N19.4, DUX4L46, VN1R108P, RP11-497K15.1, PDCD6, UMODL1, AC005336.5, HMGN2P32, MTCYBP7, ZZZ3,
MTCYBP16, C3orf49, RP11-410L14.1, CEACAM20, CTD-2313N18.7, MTCO1P18, EEF1A1P20, RP1-206D15.5, GOLGA6L1, POLRMTP1, RPL5P32, AC018735.1, LL22NC03-88E1.18, RP11-793I11.1, PTMAP2, NDUFC1, KLK1, CTD-3066C23.1, RP13-52K8.1, ALKAL2, MTCO2P2, CTB-14A14.2, LOC440461, KCNE2, BTG1P1,
HNRNPA1P74, MT1B, CNOT2, LSM6P2, AC079741.2, SDR9C7, RPL5P11, XXBAC-BPG32J3.20, ZFP2, DLK2, TPT1P12, CCT7P1, SNRNP48, RP5-860F19.8, RP11-374M1.10, RPL21P136, RHOQP2, ARL8B, EPOR, AC063976.1, RPL23P11, CFAP99, VPS29, AC016142.1, AC104981.1,
AL133335.1, RP5-1189B24.1, NAPG, RP1-200G19.1, ELF5, PCDH8P1, PPIHP1, MINDY2, IGHVII-23-1, DYNLT2B, ZNF75BP, RP11-115D7.3, OTUD4P1, RPL29P7, ENDOV, CDKN2D, MTCO3P27, RP11-218F4.2, TRIM5, SLFN12, TAF9P3, PIP5KL1, COG2, RP11-352E6.2, RP11-267J23.4,
SRI, TUFMP1, ELL3, ASS1P12, TTC5, RP11-451M19.2, LRRIQ4, DPEP2, RHEBP3, HMGB1P27, KRABD1, TRIP4, RP11-1006G14.3, MAPK10, MOB2, PSPH, JAGN1, RP11-563H6.1, RPS15AP12, RP11-255B23.1, PLET1, KDM8, MTND4LP9, SLAMF9, RPS27P23,
ACP4, RP13-254B10.1, PMM2, RP11-809N8.5, RP11-420A21.1, CDRT15, RP5-1042K10.12, TMSB4XP1, UTP11, RPL12P17, PEX11G, STPG2, KLHDC2, OR8B12, ANKRD40, MPRIPP1, AC055733.1, VDAC3P1, RPS7P10, RP11-621K7.1, S1PR2, ZNF442, THEM5, AC087650.1, RPS20P14,
RP3-403A15.1, DNAJB1P1, AC104532.2, RP11-553K23.2, VWA5A, PLA2G15, RP9, AC069063.1, ANKRD65, MTND5P12, ACP1, DNAH14, ODAD3, MRPS15, RP11-453E17.4, TMED10P1, MTATP8P1, RPL7AP8, HSPE1P5, GDPD4, AC007163.1, TSPAN6, TMEM35B, KCTD8, THYN1,
PFN1P4, FMC1, SRBD1, AGGF1P1, LAMB4, MS4A6A, ZFAND1, RP1-278E11.3, CGRRF1, RP11-200A13.2, RPL21P111, ZNF593, PSMA1, OCIAD1, RPL18AP15, RP11-236P24.1, RP11-379K17.9, PLPPR5, TCL1B, MEAF6, RP11-81B10.2, UBE2V1, RP11-815I9.5, CUTA, FCHO1,
RSPH10B2, RP11-727A23.1, RSPH10B, RARS1, BCKDHA, AC245100.1, RP11-65B7.2, SUGT1, CUEDC2, RNF13, ZNF547, MSL3, NDUFS2, SGSM1, RPL30P4, CCDC40, POFUT3, POM121L7P, AGGF1P2, MAGOH2P, AC007325.4, ATP11C, RP11-1113L8.6, HOPX, AC079776.4,
RP4-800G7.1, RP11-690G19.4, RP11-402K9.1, MICB, SKP1, CDC26, AC066615.1, UCP2, RP11-195F19.29, AC013262.1, NPM1P35, RPS11P7, PIK3C3, RP11-169K16.8, AC019050.1, SMIM29, RP11-718B12.5, EMC4, RP4-612B18.1, COA8, ATP5MGL, CYP20A1, C12orf71, PYM1, ZNF71,
HAUS1, RBM4B, NPM1P13, CTD-2267D19.4, TMEM216, HDAC11, ISLR2, EIF2A, MICU2, ELP5, ZC2HC1A, SDCBP, FPR2, TBCC, RP11-69L16.5, ID4, KLRC1, PGA4, MRPL28, ISCA2, C20orf141, RP11-95J11.1, COA1, PDILT, RP11-6K23.1
